Organism: Escherichia coli K-12
Source: Gene Ontology annotations
Aspect: cellular component
Evidence codes: IBA biological aspect of ancestor; IDA direct assay; IEA electronic annotation; IMP mutant phenotype

Genes annotated directly (6):
- appB: part of, IDA PMID:8626304; IBA
- appC: part of, IDA PMID:8626304; IEA; IBA
- cydA: part of, IDA PMID:24681096; IDA PMID:6307994; IDA PMID:6321507; IMP PMID:6376497; 2 more
- cydB: part of, IDA PMID:24681096; IDA PMID:31604309; IDA PMID:6307994; IDA PMID:6321507; 1 more
- cydH: part of, IDA PMID:31604309
- cydX: part of, IDA PMID:24681096; IDA PMID:31604309

Further genes annotated to more specific terms (4):
cyoB, cyoC, cyoD, cyoA

GO term: cytochrome complex
A protein complex in which at least one of the proteins is a cytochrome, i.e. a heme-containing protein involved in catalysis of redox reactions.
Identifier: GO:0070069
Parent terms: is a catalytic complex
Child terms with annotated genes: cytochrome o ubiquinol oxidase complex (4)
